Organism: Homo sapiens
Source: Enrichr library Rare Diseases GeneRIF ARCHS4 Predictions
Set type: genes associated with a disease
Resource: https://www.ncbi.nlm.nih.gov/gene/about-generif

Genes (200):
MAPKAPK2, HLA-E, ATP2A3, PARVG, ARHGAP9, ALOX5, LYN, CFP, PSD4, RELT, MCL1, ANAPC2, CYTH4, TCIRG1, SIPA1, ABCA7, WAS, KDM2A, AOAH, SLC6A6, PTPN6, DOK3, UNC13D, ARHGAP25, HDAC7,
PRRC2A, TGFB1, SP1, PTPRC, PPP1R18, ADAR, C11orf21, EFHD2, GATAD2A, DENND4B, MYO1G, ARHGAP30, NFAM1, IGF2R, TMEM127, KHNYN, SEPTIN9, APBB1IP, R3HDM4, LAPTM5, LCP1, PRMT2IP, DCAF15, CDC42SE1, PIK3CD,
SYK, RPS6KA1, PPP6R1, TNFRSF1B, MAN2B1, CLASRP, OGFR, CTDSP1, GAK, MAML1, GMIP, UBTF, WDR81, TLR2, GPSM3, DDX17, ITGAX, FGR, HLA-A, GRK6, HCLS1, MAP3K3, IL17RA, THEMIS2, TLN1,
DIAPH1, PPP1R9B, RASAL3, ACTR2, PACS1, PPM1F, PRKCD, FAM53B, HLA-B, ARHGAP45, LILRB3, DNM2, RASSF5, ICAM3, CHST11, ARHGEF18, NCF2, ADGRE5, ELL, TRAPPC14, ZNF592, ARHGEF1, CCDC88B, NADK, STAT5B,
NBEAL2, TRRAP, PPM1M, LSP1, SBNO2, CSF2RB, RP11-488L18.4, PBX2, CSNK1G2, RASSF2, APOBR, KDM6B, TRAPPC10, SLC12A6, MSN, DOCK2, CYTH1, NCF1B, NUP210, TMC6, CRTC2, HCK, SMAP2, ARHGAP27, UPF1,
LENG8, ABTB1, RAPGEF1, MYO9B, NLRC5, SUN2, PREX1, LRCH4, ZDHHC18, DENND3, ELF4, XPO6, ATG16L2, STAT6, SRRM2, STXBP2, CMTR1, ARAP1, NRROS, GNAI2, CORO1A, ADCY7, REXO1, MGAT1, CSK,
SMCR8, SSH2, SF1, ISY1-RAB43, SPI1, PIK3R5, STK40, EHBP1L1, SLC12A9, KDM5C, ARRB2, ACIN1, EVI2B, ADAM8, TBC1D2B, EML3, RASGRP2, IKZF1, FBRS, TRIM25, DOCK8, TYK2, NCF4, RNF169, SHKBP1,
SRCAP, NOD2, SH3BP1, KLF13, AKNA, WIPF1, TEP1, MYO1F, KMT2B, GRK2, PTK2B, AP5B1, VASP, RAB35, NCKAP1L, ARHGAP4, SUPT6H, MYH9, RNF166, RIN3, HNRNPUL1, FMNL1, ARHGEF2, PLCB2, VSIR

Gene list: Acute myeloblastic leukemia type 7
